Organism: Homo sapiens
Source: ChEA3 tissue library, muscle
Content: genes co-expressed with the factor in samples of this tissue

Co-expressed genes (300):
PLEK, CCL4, TLR8, TNFSF8, HCK, CST7, TRPM2, CD40, CD53, LCP1, MMP25, BTK, PIK3R5, TNN, FCER1G, TNFAIP3, LTB, LCP2, NR0B1, TNFRSF1B, SLAMF1, PROK2, CRISPLD2, FGR, LAPTM5,
AQP9, NLRP3, CD69, CD52, FERD3L, PIK3AP1, GPR84, CYTH4, TNFAIP2, IL1RN, LILRB2, GNA15, FYB1, CEACAM3, SIGLEC5, MTCO3P23, CTC-312O10.2, MTCYBP23, NCF2, MTND5P32, LCK, CLEC5A, RP11-925D8.3, MTND3P12, ACOD1,
CTD-2036J7.1, CCR1, HCLS1, HK3, MAFB, ADGRE1, FDPSP3, NCF4, ADAM8, ARHGAP30, IKZF1, SELL, RP11-470B22.1, SPI1, ITGAM, LYZ, TNC, MTCO2P5, CCR5, ALOX5, CTC-527H23.1, PTPRC, IL2RG, IL10RA, FCGR3A,
GZMH, MTND6P15, FPR2, NCKAP1L, RP11-1094M14.8, GK, AIF1, RPL9P33, BCL2A1, LILRB3, VNN2, CCL18, MYO1G, TAGAP, SIGLEC9, IRAK3, RP11-486B10.4, GOLGA5P1, RNF175, HLA-DPB1, FAM163B, RP11-274J7.3, CORO1A, GZMA, SIRPG,
C1QA, TLE3, CD86, CD2, PELI1, DEF6, SELPLG, RESF1, NLRC4, CLEC4D, MXD1, CCNG1P1, NAMPT, CD300LF, GADD45G, RBMS1P1, CD8A, TLR1, TDO2, CCR2, IRF8, NABP1, FGD3, ARL5AP2, HDC,
GFRA3, HLA-DRA, CXCL10, WAS, UNC5A, AOAH, FPR3, SLED1, MTCO2P33, PEBP1P3, MMP9, RP11-712L6.8, NDUFB4P11, JAML, S100A9, CD3E, CALCA, PTPN6, JAK3, MTCO3P5, CRLF2, S1PR4, C1QC, GPR132, GPSM3,
PTAFR, RPL23AP23, TBXAS1, CD74, PRF1, GZMK, FAM157A, GZMB, HLA-DPA1, NFAM1, GPR174, LY86, C1QB, ADAMTS4, DNAH17, CTD-3093B17.2, CD8B, HLA-DMB, NOD2, CR1, PTPRCAP, CNTNAP2, DOCK2, ARHGAP25, CXCL9,
NFKB1, PHLDB2, RP11-3K24.2, AC008984.7, SDCBPP1, WDFY4, PIK3CG, RP1-179N16.3, NKX3-1, IGDCC3, IL2RB, MCTP2, ITGAL, MAP3K11, MNDA, RPS12P24, APOBEC3A, CXCR2, PILRA, BIN2, ADGRG3, SPATA20P1, CYBB, VSIG4, TRBC1,
SAMSN1, MTND4LP12, LIPN, GFRA2, LYN, CD300LB, ITGAX, MGAM, CD300C, MTND4P22, P2RY10, RP4-673D20.5, MTND5P24, LMCD1, MTND6P11, KPNA7, ABC7-481722F1.1, SIRPB2, UBASH3A, CD1D, EIF4EP1, C5orf58, IFNK, HLA-DQB1, TBXT,
MCEMP1, TRAF1, CXCR1, CHRNA2, GMFG, RP11-265D20.1, TMC8, C3AR1, ABI3, CABP2, FPR1, KRTAP5-3, PDCD1, TLR2, GTSF1, GRAP2, TMEM37, DOK2, REN, NKG7, CD48, FCRL6, GPR141, BIRC3, PREX1,
ACSL1, EVI2B, TTLL8, AC005477.1, RP11-434D2.11, NFKBIA, LCE3B, VAV1, APOBR, SLC39A2, AK3P5, DHX34, RP11-144A16.3, IL4I1, CLEC10A, ARHGDIB, CD300E, PAX2, CYTIP, SIGLEC7, RP11-354B3.1, HLA-DRB1, SH3TC1, CCL3, CSF3R,
HLA-DOA, PLSCR2, KIF21B, HPSE2, RP11-122C5.2, GBP5, TIPE2, GPCPD1, KRTAP10-7, CD3D, RP11-668G10.2, ETS1, GCH1, FGD5, NCOR1P3, HLA-DQA2, RNASE6, ADAMTS9, ALOXE3, CRYBA4, HLA-DRB3, P2RY8, MTND3P9, ZDHHC4P1, CCDC88B

Transcription factor: BATF (basic leucine zipper ATF-like transcription factor)
